Organism: Mycobacterium tuberculosis H37Rv
Source: iModulonDB, dataset modulome
Method: independent component analysis of an RNA expression compendium
Expression variance explained: 1.82%

Member genes:
- yrbE1B (Rv0168): membrane protein [Secondary metabolites biosynthesis, transport, and catabolism]
- mce1A (Rv0169): Mce family protein Mce1A [Secondary metabolites biosynthesis, transport, and catabolism]
- mce1B (Rv0170): Mce family protein Mce1B [Secondary metabolites biosynthesis, transport, and catabolism]
- mce1C (Rv0171): Mce family protein Mce1C [Secondary metabolites biosynthesis, transport, and catabolism]
- mce1D (Rv0172): Mce family protein Mce1D [Secondary metabolites biosynthesis, transport, and catabolism]
- lprK (Rv0173): Mce family lipoprotein LprK [Secondary metabolites biosynthesis, transport, and catabolism]
- nuoB (Rv3146): NADH-quinone oxidoreductase subunit B [Energy production and conversion]
- nuoC (Rv3147): NADH-quinone oxidoreductase subunit C [Energy production and conversion]
- nuoD (Rv3148): NADH-quinone oxidoreductase subunit D [Energy production and conversion]
- nuoE (Rv3149): NADH-quinone oxidoreductase subunit E [Energy production and conversion]
- nuoF (Rv3150): NADH-quinone oxidoreductase subunit F [Energy production and conversion]
- nuoG (Rv3151): NADH-quinone oxidoreductase subunit G [Energy production and conversion]
- nuoH (Rv3152): NADH-quinone oxidoreductase subunit H [Energy production and conversion]
- nuoJ (Rv3154): NADH-quinone oxidoreductase subunit J [Energy production and conversion]
- nuoL (Rv3156): NADH-quinone oxidoreductase subunit L [Energy production and conversion]

iModulon: Mce1R iModulon
Regulator: mce1R
Function: Transcription factor that regulates the mce1 virulence operon
Category: Virulence/Persistence
Overlap with the known regulon: precision 2%, recall 100%
